PD082055
Homo sapiens, Probes & Drugs

Targets (5):
- CDK1 (cyclin dependent kinase 1): biochemical pActivity 6.1
- FLT3 (fms related receptor tyrosine kinase 3): biochemical pActivity 9.7
- CDK4 (cyclin dependent kinase 4): biochemical pActivity 8.52
- CCND1 (cyclin D1): biochemical pActivity 8.52
- CCNB1 (cyclin B1): biochemical pActivity 6.1
